Organism: Homo sapiens
Source: Harmonizome dataset HMDB Metabolites of Enzymes
Set type: metabolite
Association: protein-metabolite associations by manual literature curation
Measurement: association by literature curation

Genes (34):
MTTP APOE CES1 LIPG APOA5 APOA4 MOGAT3 PNPLA4 CD36 CEL P4HB APOC3 APOA1 PNLIP DGAT1 DGAT2 APOB MOGAT2 PNLIPRP1 CETP PNLIPRP2 SLC27A1 PNPLA3 MOGAT1 LIPF
LIPC PLB1 CPT1B LPL MGLL LIPA LIPE CPT1A CPT2

Gene set: TG(18:1(9Z)/20:4(5Z,8Z,11Z,14Z)/18:4(6Z,9Z,12Z,15Z))
Link: http://www.hmdb.ca/metabolites/HMDB50095
